Organism: Candida albicans SC5314
Source: Gene Ontology annotations
Aspect: molecular function
Evidence codes: IBA biological aspect of ancestor; IDA direct assay; IEA electronic annotation; IGI genetic interaction; ISO sequence orthology; ISS sequence or structural similarity; NAS non-traceable author statement; TAS traceable author statement

Genes annotated directly (23):
- RPP1B (ribosomal protein P1 beta): enables, IDA PMID:15182941; IBA
- RRNS: enables, ISO PMID:15449175
- RDN25 (25S ribosomal RNA): enables, TAS PMID:8464743
- RPS17B (40S ribosomal protein eS17): enables, NAS PMID:15470236; IEA; IBA
- RPL35 (60S ribosomal protein uL29): enables, NAS PMID:12654650; IEA; IBA
- RPL32 (60S ribosomal protein eL32): enables, IGI with SGD:S000000188 PMID:20949076; IEA
- RPP2B (ribosomal protein P2): enables, IDA PMID:15182941
- RDN5 (5S ribosomal RNA): enables, TAS PMID:15123810
- RPP2A (ribosomal protein P2 alpha): enables, IDA PMID:15182941
- YST1 (40S ribosomal protein uS2): enables, IGI with SGD:S000004038, SGD:S000003446 PMID:9579059; IBA
- RPL39 (60S ribosomal protein eL36): enables, ISS PMID:9364745; IBA
- RPS1 (40S ribosomal protein eS1): enables, IEA; ISS PMID:7868597; IBA
- RPL29 (60S ribosomal protein eL29): enables, ISS PMID:9364745; IBA
- RPL28 (60S ribosomal protein uL15): enables, NAS PMID:15470236; IEA; IBA
- RPL6 (60S ribosomal protein eL6): enables, NAS PMID:15470236; IBA
- UBI3 (ubiquitin-ribosomal 40S subunit protein S31 fusion protein): enables, IGI with SGD:S000004157 PMID:11054822; IEA; ISS PMID:11054822; IBA
- RDN18 (18S ribosomal RNA): enables, TAS PMID:15123810
- RRNL: enables, ISO PMID:15449175
- RDN58 (5.8S ribosomal RNA): enables, TAS PMID:8233804
- RPP1A (ribosomal protein P1): enables, IDA PMID:15182941; IBA
- MRPS9 (mitochondrial 37S ribosomal protein uS9m): enables, ISS PMID:10029992; IBA
- RPL38 (60S ribosomal protein eL38): enables, NAS PMID:15470236; IEA; IBA
- RPS14B (40S ribosomal protein uS11): enables, NAS PMID:15470236; IEA; IBA

Genes annotated directly: enables, IEA (8):
CAALFM_C104820CA, CAALFM_C500320WA, CAALFM_CR00460CA, RPL10A, RPL40B, RPL43A, RPS22B, RPS30

Genes annotated directly: enables, IEA; IBA (28):
- CAALFM_C106470WA (60S ribosomal protein eL39)
- CAALFM_C106890CA (60S ribosomal protein eL34)
- RPL10 (60S ribosomal protein uL16)
- RPL11 (60S ribosomal protein uL5)
- RPL12 (60S ribosomal protein uL11)
- RPL13 (60S ribosomal protein eL13)
- RPL14 (60S ribosomal protein eL14)
- RPL16A (60S ribosomal protein uL13)
- RPL18 (60S ribosomal protein eL18)
- RPL19A (60S ribosomal protein eL19)
- RPL20B (60S ribosomal protein eL20)
- RPL21A (60S ribosomal protein eL21)
- RPL23A (60S ribosomal protein uL14)
- RPL25 (60S ribosomal protein uL23)
- RPL27A (60S ribosomal protein eL27)
- RPL3 (60S ribosomal protein uL3)
- RPL37B (60S ribosomal protein eL37)
- RPL42 (60S ribosomal protein eL42)
- RPL4B (60S ribosomal protein uL4)
- RPL5 (60S ribosomal protein uL18)
- RPS15 (40S ribosomal protein uS19)
- RPS16A (40S ribosomal protein uS9)
- RPS18 (40S ribosomal protein uS13)
- RPS20 (40S ribosomal protein uS10)
- RPS24 (40S ribosomal protein eS24)
- RPS26A (40S ribosomal protein eS26)
- RPS4A (40S ribosomal protein eS4)
- RPS7A (40S ribosomal protein eS7)

Genes annotated directly: enables, IBA (92):
- CAALFM_C101580WA (mitochondrial 54S ribosomal protein uL13m)
- CAALFM_C102330CA (60S ribosomal protein uL24)
- CAALFM_C103280WA (mitochondrial 37S ribosomal protein mS35)
- CAALFM_C103620CA (40S ribosomal protein uS8)
- CAALFM_C104370CA (mitochondrial 37S ribosomal protein bS18m)
- CAALFM_C105270CA (mitochondrial 54S ribosomal protein mL67)
- CAALFM_C105720WA (60S ribosomal protein uL30)
- CAALFM_C106070WA (mitochondrial 37S ribosomal protein uS12m)
- CAALFM_C110470WA (mitochondrial 37S ribosomal protein uS5m)
- CAALFM_C111880WA (mitochondrial 54S ribosomal protein mL43)
- CAALFM_C112610WA (mitochondrial 54S ribosomal protein mL57)
- CAALFM_C201030WA (mitochondrial 54S ribosomal protein uL16m)
- CAALFM_C201740CA (mitochondrial 54S ribosomal protein mL60)
- CAALFM_C202270CA (mitochondrial 37S ribosomal protein MRPS8)
- CAALFM_C203950WA (mitochondrial 54S ribosomal protein bL28m)
- CAALFM_C204790CA (mitochondrial 37S ribosomal protein bS1m)
- CAALFM_C205300CA (mitochondrial 37S ribosomal protein mS45)
- CAALFM_C205410WA (60S ribosomal protein eL31)
- CAALFM_C205710CA (60S ribosomal protein eL33)
- CAALFM_C207190CA (mitochondrial 54S ribosomal protein bL12m)
- CAALFM_C207680WA (mitochondrial 54S ribosomal protein uL5m)
- CAALFM_C300450CA (mitochondrial 54S ribosomal protein uL2m)
- CAALFM_C307390CA (mitochondrial 37S ribosomal protein uS10m)
- CAALFM_C400660WA (mitochondrial 37S ribosomal protein uS17m)
- CAALFM_C403410WA (mitochondrial 54S ribosomal protein uL22m)
- CAALFM_C404390WA (60S ribosomal protein eL22)
- CAALFM_C404820CA (mitochondrial 54S ribosomal protein uL10m)
- CAALFM_C500030WA (mitochondrial 54S ribosomal protein uL1m)
- CAALFM_C500130CA (mitochondrial 54S ribosomal protein uL14m)
- CAALFM_C500820WA (mitochondrial 54S ribosomal protein mL46)
- CAALFM_C501050CA (mitochondrial 54S ribosomal protein bL19m)
- CAALFM_C501540WA (40S ribosomal protein uS17)
- CAALFM_C503290CA (mitochondrial 37S ribosomal protein mS37)
- CAALFM_C503410CA (mitochondrial 54S ribosomal protein mL58)
- CAALFM_C505250CA (mitochondrial 37S ribosomal protein uS7m)
- CAALFM_C601980CA (mitochondrial 37S ribosomal protein YmS18)
- CAALFM_C602370CA (mitochondrial 37S ribosomal protein mS29)
- CAALFM_C603730CA (mitochondrial 37S ribosomal protein uS2m)
- CAALFM_C701020CA (mitochondrial 37S ribosomal protein bS16m)
- CAALFM_C703000CA (mitochondrial 54S ribosomal protein bL21m)
- CAALFM_CR00490WA (mitochondrial 54S ribosomal protein uL3m)
- CAALFM_CR04140WA (mitochondrial 37S ribosomal protein uS4m)
- CAALFM_CR04580WA (mitochondrial 54S ribosomal protein bL32m)
- CAALFM_CR05150WA (mitochondrial 54S ribosomal protein mL53)
- CAALFM_CR07320CA (mitochondrial 54S ribosomal protein uL29m)
- CAALFM_CR07760WA (mitochondrial 37S ribosomal protein uS19m)
- CAALFM_CR08400CA (mitochondrial 37S ribosomal protein uS13m)
- CAALFM_CR08480CA (40S ribosomal protein uS14)
- CAALFM_CR10830CA (mitochondrial 54S ribosomal protein mL59)
- IMG2 (mitochondrial 54S ribosomal protein mL49)
- MRP17 (mitochondrial 37S ribosomal protein bS6m)
- MRP2 (mitochondrial 37S ribosomal protein uS14m)
- MRP20 (mitochondrial 54S ribosomal protein uL23m)
- MRP21
- MRP7 (mitochondrial 54S ribosomal protein bL27m)
- MRPL10 (mitochondrial 54S ribosomal protein uL15m)
- MRPL19 (mitochondrial 54S ribosomal protein uL11m)
- MRPL27 (mitochondrial 54S ribosomal protein mL41)
- MRPL3 (mitochondrial 54S ribosomal protein mL44)
- MRPL36 (mitochondrial 54S ribosomal protein bL31m)
- MRPL37 (mitochondrial 54S ribosomal protein mL54)
- MRPL40 (mitochondrial 54S ribosomal protein YmL40)
- MRPL6 (mitochondrial 54S ribosomal protein uL6m)
- MRPL8 (mitochondrial 54S ribosomal protein bL17m)
- RPL15A (60S ribosomal protein eL15)
- RPL17B (60S ribosomal protein uL22)
- RPL2 (60S ribosomal protein uL2)
- RPL24A (60S ribosomal protein eL24)
- RPL30 (60S ribosomal protein eL30)
- RPL7 (Rpl7p)
- RPL9B (60S ribosomal protein uL6)
- RPP0 (60S ribosomal protein uL10)
- RPS10 (40S ribosomal protein eS10)
- RPS12 (40S ribosomal protein eS12)
- RPS13 (40S ribosomal protein uS15)
- RPS19A (40S ribosomal protein eS19)
- RPS21 (40S ribosomal protein uS5)
- RPS21B (40S ribosomal protein eS21)
- RPS22A (40S ribosomal protein uS8)
- RPS23A (40S ribosomal protein uS12)
- RPS25B (40S ribosomal protein eS25)
- RPS27 (40S ribosomal protein eS27)
- RPS27A (40S ribosomal protein eS27)
- RPS28B (40S ribosomal protein eS28)
- RPS3 (40S ribosomal protein uS3)
- RPS42 (40S ribosomal protein eS4)
- RPS5 (40S ribosomal protein uS7)
- RPS8A (40S ribosomal protein eS8)
- RPS9B (40S ribosomal protein uS4)
- RSM22 (mitochondrial 37S ribosomal protein RSM22)
- UBI4 (ubiquitin)
- YML6 (mitochondrial 54S ribosomal protein uL4m)

GO term: structural constituent of ribosome
The action of a molecule that contributes to the structural integrity of the ribosome.
Identifier: GO:0003735
Parent terms: is a structural molecule activity
